# PMC7891386-DVDY-250-191.nxml--Upstream Of EPAS1 EPAS1

Organism: Homo sapiens
Source: Enrichr library Rummagene transcription factors
Set type: gene sets mined from supplementary tables of open-access papers
Resource: https://rummagene.com/

Genes (92):
AJUBA, ALX1, BMP2, BMP4, CBX5, CCN5, CCN6, CCND1, CDX2, CEBPA, CEBPB, CERS2, CERS3, CERS4, CERS5, CERS6, CITED2, DKK1, EEF1D, EHMT1, ERF, ETV5, FGF1, FGF16, FGF2,
FGF3, FOXA1, FOXA2, FOXI1, FOXN3, GATA4, GATA5, GATA6, GLIS1, GMNN, GRIP1, HAND2, HMG20A, HNF1B, HOXA7, INHBA, ISX, JMY, KLF4, KLF8, KMT2D, LCOR, LEP, LMCD1, MEF2C,
MEF2D, MEIS2, MYOCD, MYOD1, NFKBID, NFYB, PDLIM1, PDX1, POU2F1, POU5F1, POU5F1B, PRDM16, RFX2, RFXANK, RYBP, SKI, SMAD2, SNAI2, SNAI3, SOX2, SOX21, SOX9, SPDEF, STAT5A, TAF4,
TBX5, TEAD3, TEAD4, TFAP2C, TFAP4, TFE3, TGFB1, TP63, TWIST2, VAX2, VHL, WWC1, YY1, ZEB1, ZNF493, ZNF600, ZNF880

Study: PMC7891386
